Organism: Homo sapiens
Source: Enrichr library Rare Diseases AutoRIF ARCHS4 Predictions
Set type: genes associated with a disease
Resource: https://amp.pharm.mssm.edu/geneshot/

Genes (200):
OGFR, TFE3, NLRC5, PIK3R5, AP5B1, SH3BP1, HIRA, SPI1, STAT5B, SIPA1, RAB35, INPPL1, TTC7A, ZSWIM8, PACS1, RHOG, PBX2, SART1, TNFRSF1B, SLC38A10, CTDSP1, ZNF592, MYH9, CMTR1, EML3,
ABCA7, PLEKHM2, FLII, TMEM127, NFKB2, GRINA, CYBA, SUN2, PLCB2, MYO9B, TGFB1, TCIRG1, EFHD2, ARHGEF2, RIN3, DOCK2, ARAP1, PNPLA6, ATXN2L, XAB2, CLCN7, FERMT3, USF2, FURIN, DNM2,
FMNL1, GAA, ATXN7L3, CLASRP, UNC93B1, TLN1, SHKBP1, LENG8, ARHGAP45, WDR1, LGALS9, REXO1, ABCC1, NBEAL2, APH1A, ZNF865, NADK, DCAF15, STX11, TBC1D2B, PRKCD, WDR81, HNRNPUL1, RAB5C, KLF16,
ZNF710, SUPT6H, LRP10, TEP1, RXRA, WIPF1, ARHGAP4, KDM2A, TICAM1, CYTH1, FOSL2, TPP1, MCL1, GRK2, CHST11, MAN2B1, FBRS, RAPGEF1, CHPF2, LAMP1, ANAPC2, LAPTM5, PHRF1, GRN, STK40,
HCK, HCLS1, LYN, DIAPH1, IL17RA, ELF4, UNC13D, GAK, SBNO2, NUCB1, GRK6, GMIP, PICALM, TRAPPC14, TYK2, CSNK1G2, ANXA11, RELT, AP5Z1, NOP9, LASP1, ARHGAP27, ACIN1, NRROS, PLEKHO2,
PRRC2A, TRAPPC10, TMBIM1, OSCAR, NCKAP1L, WAS, ISY1-RAB43, HLA-A, IGF2R, LRCH4, HDAC7, THEMIS2, PCNX3, ARRB2, ELL, BCL3, GPSM3, IKBKG, GNAI2, GNB2, STAT6, KHNYN, ZDHHC5, MSN, SRRM2,
PPP1R18, PACSIN2, SDF4, MAP3K11, RELB, KDM5C, SEPTIN9, EHD1, TNIP1, PARP10, RPS6KA1, WDTC1, TAP1, VASP, ARHGAP30, STAT5A, AKT1, MINK1, UPF1, DPP7, TMC6, TMEM259, MYO1G, EHBP1L1, MAPKAPK2,
ZYX, STXBP2, CSK, TNFRSF1A, LILRB2, MGAT1, TNFRSF14, KLF13, SMAP2, SZRD1, PPP6R1, TAOK2, ADCY7, ARHGEF1, MLLT6, CRTC2, MED15, PIEZO1, SF1, TRIM25, MAP3K3, TGOLN2, DENND4B, PPP1R9B, MOGS

Set: Polycythemia vera
